# oxidoreductase activity, acting on a sulfur group of donors, NAD(P) as acceptor

Organism: Drosophila melanogaster
Source: Gene Ontology annotations
Aspect: molecular function
Evidence codes: IEA electronic annotation

Catalysis of an oxidation-reduction (redox) reaction in which a sulfur-containing group acts as a hydrogen or electron donor and reduces NAD or NADP.

Genes annotated directly (3):
- Trxr2 (Thioredoxin reductase 2): enables, IEA
- Trxr1 (Thioredoxin reductase 1): enables, IEA
- Dld: enables, IEA

Further genes annotated to more specific terms (4):
CG3939, CG4511, SelT, cl

Identifier: GO:0016668
Synonyms: oxidoreductase activity, acting on NADH or NADPH, disulfide as acceptor; oxidoreductase activity, acting on NADH or NADPH, disulphide as acceptor; oxidoreductase activity, acting on sulphur group of donors, NAD or NADP as acceptor
Parent terms: is a oxidoreductase activity, acting on a sulfur group of donors
Child terms with annotated genes: dihydrolipoyl dehydrogenase (NADH) activity (1); protein-disulfide reductase [NAD(P)H] activity (6)
